# cell growth involved in cardiac muscle cell development (GO:0061049)

Organism: Mus musculus
Source: miEAA, GO Annotations indirect mature

microRNAs (41):
- mmu-miR-1a-3p
- mmu-miR-466o-3p
- mmu-miR-466p-5p
- mmu-miR-30e-5p
- mmu-miR-1192
- mmu-miR-145a-5p
- mmu-miR-466a-5p
- mmu-miR-1897-5p
- mmu-miR-146a-5p
- mmu-miR-466e-5p
- mmu-miR-511-3p
- mmu-miR-329-3p
- mmu-miR-466m-3p
- mmu-miR-136-5p
- mmu-miR-466l-5p
- mmu-miR-205-5p
- mmu-miR-466f-3p
- mmu-miR-495-3p
- mmu-miR-1198-5p
- mmu-miR-669f-3p
- mmu-miR-1943-5p
- mmu-miR-467f
- mmu-miR-2136
- mmu-miR-344-3p
- mmu-miR-155-5p
- mmu-miR-1187
- mmu-miR-24-3p
- mmu-miR-466q
- mmu-miR-362-3p
- mmu-miR-146a-3p
- mmu-miR-7b-5p
- mmu-miR-92a-3p
- mmu-miR-466k
- mmu-miR-26a-5p
- mmu-miR-669c-3p
- mmu-miR-709
- mmu-miR-3572-3p
- mmu-miR-466i-5p
- mmu-miR-758-3p
- mmu-miR-466d-5p
- mmu-miR-301b-3p
